# CD8+ T cell, Kidney, Clear cell Renal cell Carcinoma

Organism: Homo sapiens
Source: CellMarker 2.0
Tissue: Kidney
Condition: Clear cell Renal cell Carcinoma

Marker genes (4):
- CD38 (CD38 molecule): review (PMID 32265933)
- HLA-DR: review (PMID 32265933)
- HAVCR2 (hepatitis A virus cellular receptor 2): review (PMID 32265933)
- CTLA4 (cytotoxic T-lymphocyte associated protein 4): reported as CTLA-4; review (PMID 32265933)

Cell Ontology: CL:0000625
Papers: Single-Cell Approaches to Profile the Response to Immune Checkpoint Inhibitors. Frontiers in immunology 2020 (PMID 32265933)
